Organism: Rattus norvegicus
Source: Gene Ontology annotations
Aspect: molecular function
Evidence codes: IBA biological aspect of ancestor; IDA direct assay; ISO sequence orthology

Genes annotated directly (2):
- Aqp2 (aquaporin 2): enables, ISO
- Aqp1 (aquaporin 1): enables, IDA PMID:7491270; IBA; ISO

Further genes annotated to more specific terms (5):
Aqp10, Aqp11, Aqp3, Aqp7, Aqp9

GO term: glycerol transmembrane transporter activity
Enables the transfer of glycerol from one side of a membrane to the other. Glycerol is 1,2,3-propanetriol, a sweet, hygroscopic, viscous liquid, widely distributed in nature as a constituent of many lipids.
Identifier: GO:0015168
Parent terms: is a carbohydrate transmembrane transporter activity; is a polyol transmembrane transporter activity
Child terms with annotated genes: glycerol channel activity (5)
